# PAK6

Organism: Homo sapiens
Source: Harmonizome dataset KEA Substrates of Kinases
Set type: kinase
Association: substrate-kinase associations from low-throughput or high-throughput phosphoproteomics data
Measurement: association by data aggregation

p21 protein (Cdc42/Rac)-activated kinase 6. This gene encodes a member of a family of p21-stimulated serine/threonine protein kinases, which contain an amino-terminal Cdc42/Rac interactive binding (CRIB) domain and a carboxyl-terminal kinase domain. These kinases function in a number of cellular processes, including cytoskeleton rearrangement, apoptosis, and the mitogen-activated protein (MAP) kinase signaling pathway. The protein encoded by this gene interacts with androgen receptor (AR) and translocates to the nucleus, where it is involved in transcriptional regulation. Changes in expression of this gene have been linked to prostate cancer. Alternative splicing results in multiple transcript variants. [provided by RefSeq, Mar 2013] (NCBI Entrez Gene Database, 56924)

Genes (1):
- PACSIN1 (protein kinase C and casein kinase substrate in neurons 1)

Link: http://www.ncbi.nlm.nih.gov/gene/56924
